microRNA: hsa-miR-665
Species: Homo sapiens
Database: ENCORI (starBase), predicted sites supported by Argonaute CLIP-seq

Targets (2061):
AAGAB, AAK1, AAR2, AARS2, ABAT, ABCA1, ABCB6, ABCC5, ABCD1, ABCF2, ABHD17B, ABHD2, ABHD4, ABL1, ABL2, ABLIM1, ABLIM3, ABT1, AC000093.1, AC004997.1, AC005192.1, AC005520.1, AC010422.8, AC011473.4, AC018523.2,
AC068580.4, AC068946.2, AC092143.1, AC093525.2, AC093884.1, AC097634.4, AC105052.1, AC105052.3, AC106886.5, AC132217.2, AC138696.1, AC139530.2, ACACA, ACBD3, ACVR1B, ACVR2B, ADAM11, ADAM19, ADAMTS1, ADAP1, ADARB1, ADCY3, ADD1, ADD2, ADGRF5,
ADGRG1, ADGRL1, ADM, ADM2, AEN, AFAP1, AGAP1, AGAP3, AGFG2, AGO1, AGPAT3, AHCYL1, AHCYL2, AHNAK, AHRR, AIF1L, AIRIM, AJUBA, AK4, AKAP13, AKT1, AKT1S1, AKT3, AL031708.1, AL121758.1,
AL157935.2, AL355312.5, AL358472.7, ALAD, ALDH18A1, ALDOC, ALG3, ALG8, ALG9, ALKBH5, ALPL, ALX4, AMMECR1L, AMOTL2, AMPD2, ANAPC13, ANGEL1, ANGEL2, ANKRD10, ANKRD11, ANKRD13C, ANKRD52, ANKS6, ANO6, ANO9,
ANPEP, ANXA11, AP001931.2, AP002748.5, AP1B1, AP1G1, AP1M1, AP1S1, AP1S3, AP2B1, AP2M1, AP2S1, AP3D1, APBB1, APCDD1L, APH1B, APLN, APLP1, APLP2, APRT, AQP4, ARCN1, AREL1, ARF4, ARF5,
ARFGAP1, ARFGAP2, ARFGAP3, ARFRP1, ARHGAP1, ARHGAP11A, ARHGAP21, ARHGAP32, ARHGAP33, ARHGAP35, ARHGEF12, ARHGEF18, ARHGEF2, ARHGEF40, ARHGEF7, ARID1A, ARID3B, ARID5B, ARIH2, ARL1, ARL10, ARL2BP, ARL4C, ARL5B, ARL8A,
ARMC8, ARPC4, ARPP19, ARRDC4, ASB1, ASB13, ASB6, ASCC2, ASF1B, ASPNAT, ASXL1, ATF7, ATF7IP, ATG13, ATG16L1, ATG2B, ATG9A, ATL2, ATL3, ATP1A1, ATP1B1, ATP1B2, ATP2A2, ATP2B1, ATP2B2,
ATP2B4, ATP6V0A1, ATP6V0B, ATP6V0C, ATP6V0E2, ATP6V1A, ATP6V1C1, ATP6V1E1, ATP8B2, ATP9A, ATXN1, ATXN1L, ATXN2L, ATXN7, ATXN7L3, ATXN7L3B, AZGP1, B3GALT6, B3GLCT, B4GALNT3, B4GALT1, B4GALT5, BACC1, BACH1, BAHD1,
BASP1, BAZ1B, BAZ2A, BBC3, BBS1, BCAM, BCAT1, BCCIP, BCL10, BCL2L1, BCL2L11, BCL2L13, BCL2L2, BCL7A, BCL9L, BCLAF1, BEND4, BEND7, BGN, BICD2, BIN1, BLCAP, BLOC1S3, BLOC1S5, BMPR2,
BNIP1, BNIP3, BNIP3L, BOD1, BPNT2, BPTF, BRD4, BRI3BP, BRK1, BRMS1L, BRPF3, BRWD1, BTBD19, BTBD3, BTBD7, BTF3L4, BTG2, BTN2A1, BTN2A2, BUB3, C11orf87, C19orf12, C1orf115, C1orf21, C1orf216,
C1QTNF5, C2orf68, C4orf46, C6orf120, C6orf89, C9orf78, CAB39, CABLES1, CACNA1I, CACUL1, CADM4, CALM1, CALM3, CALR, CAMK2D, CAMSAP2, CAP1, CAPN15, CAPN2, CAPRIN1, CARD10, CARD8, CARHSP1, CARM1, CASKIN2,
CASP2, CASP9, CASTOR1, CASZ1, CAV1, CAV2, CAVIN1, CBFB, CBL, CBX2, CBX5, CBX6, CCDC106, CCDC50, CCDC6, CCDC85B, CCDC9B, CCL22, CCND1, CCND2, CCNG2, CCNK, CCNT1, CD151, CD164,
CD276, CD2BP2, CD4, CD44, CD55, CD59, CD83, CD93, CDC25A, CDC25B, CDC34, CDC42BPA, CDC42SE1, CDCP1, CDIP1, CDIPT, CDK16, CDK17, CDK2AP2, CDK5R1, CDK6, CDKN1A, CDKN2A, CDR2L, CDV3,
CDYL2, CEBPA, CEBPG, CELF1, CELSR3, CENPN, CENPO, CEP164, CEP170B, CEP350, CEP78, CEP85, CEP97, CEPT1, CERS1, CERS6, CFL2, CFLAR, CHAC1, CHAMP1, CHD8, CHEK1, CHERP, CHIC2, CHID1,
CHMP1A, CHMP1B, CHMP2B, CHMP3, CHP1, CHRAC1, CHST3, CHTF8, CHUK, CIAO1, CISH, CLCN5, CLDN11, CLDND1, CLEC11A, CLIC4, CLIP4, CLK2, CLN6, CLOCK, CLPTM1, CLSTN3, CLTB, CMIP, CMKLR1,
CMTM4, CNBP, CNNM4, CNOT12, CNP, CNPPD1, CNTN2, CNTNAP2, COASY, COG1, COG8, COL12A1, COL13A1, COL1A1, COL3A1, COL4A1, COL5A2, COMMD2, COPS7A, COPS7B, COPZ1, COTL1, COX11, COX15, COX8A,
CPA4, CPD, CPEB1, CPNE8, CPSF2, CPSF7, CRAMP1, CRCP, CREBBP, CREBZF, CRIM1, CRKL, CRNKL1, CRTC3, CSF1, CSNK1A1, CSNK1G2, CSNK1G3, CSRNP2, CTBP1, CTDSP2, CTDSPL2, CTIF, CTNND1, CTNND2,
CTSB, CTSD, CTXN1, CUX1, CXCL10, CXCL12, CXCL16, CXXC5, CYB5B, CYFIP2, CYLD, CYP27B1, CYREN, CYTH2, CYTH3, CZIB, DAAM2, DAB2, DAB2IP, DAZAP1, DBNDD1, DBNL, DBT, DCAF16, DCAF7,
DCAKD, DCBLD1, DCBLD2, DCP1A, DCP2, DCTD, DCTN1, DCTN3, DCTN4, DCTN5, DCTPP1, DCUN1D4, DDX11, DDX18, DDX21, DDX27, DDX3X, DDX3Y, DDX41, DDX42, DEDD, DEF8, DENND6A, DERL1, DERL2,
DERPC, DFFA, DFFB, DGCR2, DGKD, DGKQ, DHCR24, DHDDS, DHX33, DHX9, DIAPH1, DIRAS1, DIS3L, DIS3L2, DLD, DLG4, DLG5, DLST, DMTN, DMWD, DNAJA1, DNAJB1, DNAJB9, DNAJC13, DNAJC24,
DNAJC5, DNAL1, DNM2, DNMBP, DOCK5, DOCK9, DOLPP1, DPF2, DPP8, DPYSL2, DPYSL5, DR1, DRG2, DST, DSTYK, DTD2, DTNA, DTX3L, DTX4, DUS2, DUSP2, DUSP3, DUSP5, DVL1, DVL2,
DVL3, DYNC1LI2, E2F2, E2F3, E2F4, ECHDC1, EDEM1, EEF1A1, EEF1AKMT3, EEIG1, EFCAB14, EFHD2, EFNA1, EFNA3, EFR3A, EHD1, EHD2, EHD4, EI24, EIF1AX, EIF2AK2, EIF2S1, EIF4EBP2, EIF4H, EIF5,
EIF6, ELAVL1, ELF3, ELL, ELN, ELOF1, ELOVL2, ELOVL6, EMC10, EMC8, EMP1, ENC1, ENG, ENGASE, ENO2, ENOPH1, EP400, EPB41, EPB41L1, EPG5, EPHA2, EPHA7, EPN1, EPN2, ERAL1,
ERBB3, ERBB4, EREG, ERLIN2, ERMP1, ERRFI1, ESRP2, ETF1, ETFRF1, ETNK2, EVI5L, EXD3, EXOSC2, EXOSC6, EXTL2, EXTL3, EYA3, EZH1, F11R, F2R, F3, FADS1, FADS2, FAM167A, FAM171A1,
FAM177A1, FAM193B, FAM234A, FAM32A, FAM3A, FAM53B, FAM53C, FANCA, FANCC, FANCE, FARP1, FASN, FBN2, FBRS, FBXL17, FBXL18, FBXL19, FBXL20, FBXO22, FBXO41, FBXO42, FBXO45, FBXW11, FBXW2, FBXW5,
FBXW7, FDFT1, FEN1, FGF2, FGFBP3, FGFR1, FHDC1, FKBP10, FKBP14, FKBP15, FKBP1A, FKBP1C, FLNB, FLOT2, FLRT2, FLT4, FMR1, FNBP1, FNBP1L, FOS, FOSL1, FOSL2, FOXK1, FOXK2, FOXN3,
FOXO1, FOXP1, FOXP4, FOXRED1, FRAT2, FRMD6, FRMD8, FSTL1, FSTL3, FURIN, FYCO1, FYTTD1, FZD1, FZD5, FZR1, G6PD, GAA, GALNT2, GALT, GAN, GAS7, GATA2, GATAD2A, GATAD2B, GATD1,
GCC1, GDF1, GET4, GFAP, GFRA1, GGA2, GGA3, GIGYF1, GINS1, GK5, GLCCI1, GLDN, GLG1, GLI4, GLTP, GLYATL1, GLYR1, GM2A, GMCL1, GMEB2, GMFB, GMNN, GNA12, GNAI2, GNAQ,
GNAS, GNB1, GNB4, GNL3L, GNPDA1, GNPNAT1, GOLPH3L, GORAB, GORASP2, GOSR2, GPATCH8, GPD1L, GPI, GPR107, GPR3, GPRC5A, GPX1, GRAMD1A, GRAMD4, GREM1, GRHL2, GRK2, GRK6, GRPEL2, GSR,
GTF2E1, GTF2F1, GTF3C4, GTPBP1, GTPBP2, GTPBP4, GUCY1A1, GYS1, H2AZ2, H2BC5, H3-3B, H6PD, HACD3, HADHA, HAPLN4, HARS1, HARS2, HAS3, HBEGF, HCFC1, HDAC10, HDAC3, HDAC7, HDHD2, HDLBP,
HECA, HEG1, HELZ, HERPUD1, HEXA, HHIP, HHIPL1, HIC2, HIF1AN, HINT1, HIPK2, HMBS, HMGA1, HMGB3, HMGCS2, HMGXB4, HMMR, HMOX1, HMX3, HNRNPC, HNRNPDL, HNRNPH3, HOXA10, HOXA13, HOXB13,
HOXC6, HOXC8, HP1BP3, HPS4, HPS5, HPSE, HS3ST2, HS6ST2, HSD3B7, HSDL1, HSPA12A, HSPB6, HSPG2, HTD2, HTT, HYCC1, HYOU1, IBA57, ICA1L, ID3, IDH1, IDH3A, IER2, IFITM10, IFNGR1,
IFNGR2, IFRD1, IFT56, IGDCC3, IGF1R, IGF2, IGF2BP1, IGFBP3, IGFBP4, IGFN1, IKBKE, IL21R, ILF3, IMP3, IMPACT, IMPDH1, ING5, INO80D, INPP5A, INPP5D, INPPL1, INSIG1, INTS15, INTS3, INTS5,
IP6K1, IPO5, IPO9, IPPK, IQGAP3, IQSEC1, IREB2, IRF2BP2, IRF4, IRGQ, ISL1, IST1, ISY1, ITGA2, ITGA5, ITIH5, ITPR1, ITPRID2, ITPRIPL2, ITSN1, JADE1, JAM3, JCAD, JDP2, JMJD8,
JPH1, JPT2, JRK, JTB, KANSL3, KAT14, KAT2A, KAT6A, KAT7, KAT8, KATNB1, KAZN, KBTBD2, KCNC4, KCNJ11, KCNMB4, KCNN3, KCTD1, KCTD10, KCTD5, KDELR1, KDM3B, KDM4A, KDM5B, KDM5C,
KDR, KHNYN, KIF13A, KIF18B, KIF1A, KIF1B, KIF21B, KIF3B, KLC2, KLF13, KLF16, KLF4, KLF6, KLHDC3, KLHL12, KLHL21, KLHL28, KLHL5, KLHL8, KLK8, KMT2A, KMT2C, KMT2D, KMT2E, KMT5C,
KNOP1, KPNA4, KREMEN1, KREMEN2, KSR2, L1CAM, LAMC1, LARP1, LARP1B, LARP4B, LARS1, LASP1, LBH, LBR, LCP1, LDHA, LDLR, LDLRAP1, LGALS3BP, LHFPL2, LIMD1, LIMK2, LIN28B, LIN52, LIN7C,
LIPG, LITAF, LIX1L, LMAN2, LMBR1, LMBR1L, LMNB2, LONP2, LOX, LOXL2, LPIN2, LPL, LPP, LRATD2, LRBA, LRP11, LRRC14, LRRC20, LRRC41, LRRC47, LRRC58, LSG1, LSM1, LSM5, LSM7,
LSR, LUC7L2, LUZP1, LYSMD3, LZTR1, M6PR, MACF1, MAD2L2, MAFG, MALL, MAML1, MAN1A1, MAN1A2, MAN1B1, MANBAL, MAP1LC3A, MAP2K3, MAP3K3, MAP3K9, MAP4, MAP4K4, MAPK1, MAPK12, MAPK8IP1, MAPK9,
MAPKAPK2, MAPKAPK3, MAPRE2, MAPRE3, MARCHF6, MARCHF7, MARS1, MATCAP1, MAU2, MAX, MAZ, MBD3, MBNL1, MBNL3, MBP, MBTPS1, MBTPS2, MCC, MCFD2, MCM8, MCUR1, MDM2, MDM4, MECP2, MED24,
MEF2A, MEF2D, MEGF9, MESD, METAP1, METAP2, METTL1, METTL16, METTL2B, MEX3A, MFN1, MFN2, MFRP, MGAT1, MGAT5, MIB1, MICALL1, MID1IP1, MIDEAS, MIDN, MIEF1, MIEF2, MIER2, MIMS2, MINDY2,
MIS12, MKLN1, MKNK2, MKRN1, MLEC, MLF2, MLLT6, MLX, MLXIP, MLXIPL, MMAB, MMACHC, MMD, MMP15, MMS19, MMS22L, MN1, MOB1A, MOB3A, MOBP, MOCS1, MOSMO, MPHOSPH9, MPLKIP, MPP1,
MPP7, MPRIP, MPV17, MPZL1, MPZL3, MRC2, MRNIP, MROH7-TTC4, MRPL11, MRPL12, MRPL19, MRPL28, MRPL30, MRPL4, MRPS14, MRPS16, MRPS25, MRPS27, MRPS35, MRPS6, MRTFA, MRTO4, MSH6, MSL2, MSRB1,
MTCL2, MTDH, MTF1, MTFR1, MTHFD2, MTMR3, MTMR4, MTPN, MTSS2, MTURN, MUL1, MVB12A, MXRA7, MYADM, MYBL2, MYC, MYCN, MYCT1, MYD88, MYLK, MYO1B, MYO1C, MYO5A, MYO9A, N4BP1,
N4BP3, NAA40, NABP1, NACC1, NADK, NAGLU, NARF, NARS1, NAT9, NAV1, NAV2, NCALD, NCAPG2, NCAPH2, NCLN, NCOA2, NCOA3, NCR3LG1, NCS1, NDEL1, NDRG2, NDRG4, NDST1, NDUFA10, NDUFC2,
NDUFS1, NECAP1, NECTIN1, NECTIN2, NEDD4L, NEDD8, NEK6, NELFB, NEO1, NES, NETO2, NFATC4, NFE2L1, NFIB, NFIX, NIBAN1, NIBAN2, NIPAL3, NIPBL, NIPSNAP1, NIPSNAP3A, NISCH, NKAPD1, NKIRAS2, NLK,
NME3, NOL9, NOTCH1, NPLOC4, NPR2, NPRL3, NPTX1, NPTXR, NR1D2, NR2C2, NR4A2, NR6A1, NRARP, NRBP2, NRP2, NRSN1, NRSN2, NSD2, NT5C3B, NTMT1, NUAK2, NUB1, NUCB1, NUCB2, NUDT16,
NUDT3, NUMA1, NUMBL, NUP133, NUP155, NUP43, NXF1, OAZ2, OCRL, OLFM1, ONECUT3, OPA3, ORAI2, ORAI3, ORMDL3, OS9, OSBP, OSBPL3, OSTM1, OTUB1, OTUD4, OTUD7B, OTULIN, P2RX5-TAX1BP3, P4HA2,
PABPC1L2A, PABPC1L2B, PACS1, PACSIN2, PAFAH1B1, PAFAH1B2, PAGR1, PAICS, PAK2, PALM2AKAP2, PANK3, PAQR4, PAQR7, PARD6B, PARP12, PATZ1, PAWR, PBRM1, PBXIP1, PC, PCBD1, PCDH1, PCTP, PDCD6-AHRR, PDCD6IP,
PDE1C, PDE2A, PDE4A, PDF, PDGFA, PDGFB, PDGFRB, PDK3, PDLIM7, PDPK1, PDPN, PDS5B, PDXK, PDXP, PEAK1, PEBP1, PEDS1, PEDS1-UBE2V1, PEF1, PEG10, PELI3, PER2, PERP, PEX19, PEX26,
PEX5, PFDN5, PFKFB3, PGAP1, PGAP2, PGAP3, PGAP4, PGR, PHACTR4, PHAF1, PHC2, PHC3, PHETA1, PHF13, PHF20, PHF6, PHLDA3, PHTF2, PI4K2A, PI4KA, PI4KB, PIAS4, PIDD1, PIEZO1, PIK3CB,
PIK3R3, PIM3, PIP4K2C, PIP5K1A, PITPNA, PITPNB, PKD1, PKD2, PKNOX1, PKP2, PLA2G15, PLAGL1, PLAGL2, PLAU, PLBD2, PLCD3, PLCG1, PLD1, PLD6, PLEC, PLEKHA2, PLEKHA6, PLEKHB1, PLIN3, PLOD1,
PLOD2, PLOD3, PLP2, PLPP1, PLPP3, PLXNA1, PLXNA2, PLXND1, PMEPA1, PMM2, PNMA6A, PNN, PODXL, POFUT1, POGK, POLA2, POLDIP2, POLR1E, POLR1G, POLR2C, POLR2D, POLR2E, POLR2J3, POLR3D, POLR3H,
POM121, POM121C, POPDC1, POU2F1, PPARA, PPIF, PPIL4, PPM1A, PPM1F, PPM1K, PPP1CA, PPP1CB, PPP1R14C, PPP1R16A, PPP1R16B, PPP1R1B, PPP1R26, PPP1R3B, PPP1R3E, PPP1R9B, PPP2R2A, PPP3CB, PPP4C, PPP4R1, PPP4R3A,
PPP4R3B, PPRC1, PPTC7, PRCC, PRCP, PRDX6, PRICKLE2, PRKAA2, PRKAB1, PRKACA, PRKAR1A, PRKAR1B, PRKCE, PRLR, PROSER1, PRPS2, PRR14L, PRR22, PRRC2C, PRRT2, PRSS1, PRSS8, PSAP, PSAT1, PSD3,
PSENEN, PSMA1, PSMB2, PSMD11, PSMD3, PTAR1, PTBP1, PTBP3, PTCH1, PTGES, PTGES2, PTGFRN, PTPA, PTPN1, PTPN14, PTPN9, PTPRH, PTPRJ, PTPRN, PUS7, PWWP2B, PWWP3A, PXN, PYGB, PYGO2,
QARS1, QKI, QSOX1, QSOX2, R3HDM4, RAB11A, RAB12, RAB1B, RAB22A, RAB29, RAB30, RAB31, RAB35, RAB39A, RAB3B, RAB5B, RAB5IF, RAB6B, RAD21, RAD23A, RAI14, RALA, RALGAPA2, RALGDS, RANBP6,
RANGAP1, RAP1A, RAP1GDS1, RAP2A, RAPGEF1, RAPGEF4, RAPH1, RARB, RASD2, RASGEF1B, RASSF5, RASSF7, RBBP4, RBBP9, RBCK1, RBM14, RBM15B, RBM25, RBM27, RBM38, RBM4, RBM8A, RCAN1, RCAN2, RCBTB1,
RCC2, RCHY1, RCOR1, RDH11, REEP4, RELT, RER1, REST, RETREG2, RFLNB, RFTN2, RFWD3, RFX1, RGL1, RGMB, RGP1, RHBDD1, RHOB, RHOBTB2, RHOF, RHOT2, RIMS3, RIMS4, RIPK1, RIT1,
RLIM, RMDN3, RMI2, RNASEK-C17orf49, RNF111, RNF122, RNF167, RNF185, RNF220, RNF40, RNF44, RNMT, RNPEP, RO60, ROBO1, ROBO4, RPH3AL, RPL15, RPL23, RPL37, RPP14, RPRD2, RPS10-NUDT3, RPS19BP1, RPS20,
RPS23, RPS4Y1, RPS6KA3, RPS6KA4, RPUSD1, RPUSD4, RRBP1, RREB1, RRM2, RRP1B, RRP7A, RSBN1, RSL1D1, RTF1, RTF2, RTKN, RTL10, RTL6, RTL8A, RTL8C, RUFY2, RYR2, S100A16, S100P, SACK1D,
SAMD12, SAMD8, SAR1A, SAR1B, SAXO6, SBK1, SCAF11, SCAF4, SCAMP2, SCAMP4, SCARB1, SCD, SCN5A, SCN8A, SDC1, SDC4, SDCBP, SDE2, SEC11A, SEC13, SEC16A, SEC22C, SEC23IP, SEC31A, SEC61A1,
SELENON, SEMA4C, SEMA6D, SEMA7A, SEPTIN10, SEPTIN11, SEPTIN2, SEPTIN4, SEPTIN5, SEPTIN8, SEPTIN9, SERBP1, SERPINB9, SERPINE1, SESN1, SESN2, SESN3, SETD2, SETD4, SETD7, SEZ6L, SEZ6L2, SF1, SF3A1, SF3A2,
SF3B3, SFMBT1, SFXN1, SFXN3, SGK2, SGPL1, SGTA, SH2B1, SH3BP2, SH3BP4, SH3PXD2A, SHANK2, SHANK3, SHC1, SHISA5, SIGMAR1, SIPA1L2, SIRPA, SIRT7, SIX1, SKAP2, SKIDA1, SLC10A7, SLC11A2, SLC15A4,
SLC16A1, SLC17A5, SLC17A7, SLC1A2, SLC1A4, SLC20A2, SLC22A23, SLC22A5, SLC25A10, SLC25A13, SLC25A22, SLC25A23, SLC25A28, SLC25A29, SLC25A5, SLC26A6, SLC27A1, SLC29A1, SLC2A14, SLC2A3, SLC2A4, SLC30A7, SLC31A1, SLC35A4, SLC35D1,
SLC35F2, SLC35F5, SLC35F6, SLC37A3, SLC38A1, SLC38A2, SLC38A7, SLC39A1, SLC39A14, SLC43A1, SLC43A3, SLC44A2, SLC4A10, SLC52A2, SLC5A3, SLC60A1, SLC67A2, SLC6A11, SLC6A8, SLC71A2, SLC7A1, SLC7A11, SLC7A2, SLC7A5, SLC7A6OS,
SLMAP, SMAD3, SMAD9, SMAP2, SMARCC1, SMARCD1, SMARCD2, SMC1A, SMCHD1, SMCR8, SMG1, SMG5, SMO, SMOC1, SMURF1, SMYD5, SNAPC3, SNIP1, SNRNP200, SNRNP70, SNTB2, SNX12, SNX19, SNX27, SNX30,
SOAT1, SOBP, SOCS3, SOD2, SORBS1, SORBS2, SOWAHC, SOX12, SOX13, SOX18, SPCS2, SPHK2, SPINDOC, SPINT2, SPOCK2, SPRED1, SPRING1, SPRY4, SPTLC2, SQSTM1, SRCAP, SREK1IP1, SRF, SRL, SRP14,
SRP54, SRP68, SRPK1, SRPK2, SRPRB, SRPX, SRRM2, SRRM4, SRSF10, SRSF3, SRSF4, SRXN1, SSBP2, SSH1, SSH2, SSR2, ST3GAL2, ST6GALNAC6, STARD3, STARD4, STARD7, STAT2, STAT3, STAT6, STAU1,
STC1, STC2, STIL, STIM1, STIM2, STK16, STK17A, STK35, STK38, STK40, STRN4, STUB1, STX3, STX6, STXBP5, SUMF2, SUMO1, SUN1, SUN2, SUPT6H, SURF4, SURF6, SUSD6, SV2A, SYDE2,
SYNGR1, SYNGR2, SYNGR3, SYNJ1, SYNPR, SYNRG, SYT7, SZRD1, TACC1, TAF11, TAF5L, TAGAP, TAGLN, TAMALIN, TAOK1, TAX1BP3, TBC1D10B, TBC1D13, TBC1D14, TBC1D16, TBC1D20, TBC1D22B, TBC1D24, TBC1D5, TBCA,
TBL1XR1, TBL2, TCAP, TCEAL5, TEAD1, TEDC2, TENT4B, TENT5A, TEP1, TET3, TEX261, TFAM, TFRC, TGFBI, TGFBR1, TGFBR2, TGIF2, TGIF2-RAB5IF, TGM2, TGOLN2, TGS1, THEM6, THRA, THSD4, THUMPD1,
THUMPD3, TIAM2, TICRR, TIMM13, TIMP2, TIMP3, TINAGL1, TKT, TLE3, TLE4, TLE5, TM9SF4, TMBIM1, TMBIM6, TMCC1, TMED10, TMEM123, TMEM129, TMEM161A, TMEM170A, TMEM170B, TMEM184B, TMEM245, TMEM248, TMEM25,
TMEM250, TMEM259, TMEM33, TMEM41A, TMEM41B, TMEM43, TMEM54, TMEM59, TMEM80, TMOD3, TMPPE, TMPRSS2, TMT1A, TMTC2, TNFAIP1, TNFAIP3, TNFRSF10B, TNFRSF21, TNFSF9, TNPO2, TNPO3, TNRC6A, TNRC6B, TNS1, TOB2,
TOM1L2, TOMM40, TOP3A, TOR1AIP2, TOR4A, TP53BP1, TP53I11, TPI1, TPM4, TPT1, TRAF6, TRAM1, TRAPPC10, TRAPPC2, TRIM14, TRIM25, TRIM41, TRIM5, TRIM59, TRIM65, TRIOBP, TRMT61A, TSC22D2, TSKU, TSN,
TSPAN14, TSPAN17, TSPAN4, TSPAN9, TSPYL2, TSPYL4, TSPYL5, TSR2, TSTD2, TTC28, TTC4, TTC5, TTLL4, TTPAL, TUBB3, TUBG1, TULP4, TWF1, TXLNA, TXNDC11, TXNIP, TXNL1, TYRO3, U2AF2, UAP1L1,
UBA52, UBAC2, UBALD2, UBE2A, UBE2D4, UBE2G2, UBE2J2, UBE2L3, UBE2N, UBE2Q1, UBE2V1, UBE2Z, UBE3C, UBFD1, UBL4A, UBN2, UBQLN2, UBQLN4, UBXN2B, UFSP2, ULK1, UNC119B, UNC5B, UNK, UNKL,
UPK3BL1, UPK3BL2, UQCC1, USF3, USP22, USP24, USP28, USP31, USP36, USP38, USP7, USP9X, VANGL1, VAPB, VASH1, VAT1, VCL, VCP, VCPIP1, VEGFA, VEZF1, VGLL4, VHL, VMA21, VOPP1,
VPS13B, VPS26B, VPS35, VPS39, VPS4A, VPS53, VPS8, VSIG10, WASF2, WDR1, WDR26, WDR4, WDR45B, WDR5, WDR82, WDR83OS, WDTC1, WFS1, XBP1, XKR8, XPNPEP3, XPO4, XPO7, XRCC3, XTBD1,
YAP1, YARS1, YBX3, YDJC, YIPF5, YKT6, YPEL2, YPEL3, YTHDF1, YTHDF3, YWHAB, YWHAQ, YWHAZ, YY1, Z83844.2, ZBTB18, ZBTB33, ZBTB34, ZBTB37, ZBTB39, ZBTB42, ZBTB43, ZBTB45, ZBTB46, ZBTB47,
ZBTB6, ZBTB7A, ZBTB7B, ZBTB8A, ZC3H15, ZC3H4, ZC3H7B, ZC3HAV1, ZC3HAV1L, ZCCHC17, ZCCHC24, ZDHHC20, ZDHHC3, ZDHHC7, ZDHHC9, ZFP36, ZFP41, ZFPM1, ZFYVE26, ZKSCAN1, ZKSCAN5, ZMAT2, ZMIZ1, ZNF10, ZNF148,
ZNF211, ZNF212, ZNF253, ZNF264, ZNF275, ZNF280C, ZNF280D, ZNF319, ZNF385A, ZNF395, ZNF410, ZNF451, ZNF469, ZNF48, ZNF512B, ZNF516, ZNF544, ZNF562, ZNF585A, ZNF585B, ZNF587, ZNF609, ZNF618, ZNF623, ZNF627,
ZNF629, ZNF697, ZNF714, ZNF74, ZNF740, ZNF75D, ZNF827, ZNF862, ZNHIT1, ZNHIT6, ZRANB1
